Organism: Homo sapiens
Source: Harmonizome dataset GeneRIF Biological Term Annotations
Set type: biological term
Association: gene-biological term associations from literature-supported statements describing functions of genes
Measurement: association by literature curation

Genes (92):
- ABL1 (ABL proto-oncogene 1, non-receptor tyrosine kinase)
- ACE (angiotensin I converting enzyme)
- AIPL1 (AIP like 1 HSP90 co-chaperone)
- ALG2 (ALG2 alpha-1,3/1,6-mannosyltransferase)
- ARHGAP8 (Rho GTPase activating protein 8)
- ASAP1 (ArfGAP with SH3 domain, ankyrin repeat and PH domain 1)
- BAHD1 (bromo adjacent homology domain containing 1)
- BAIAP2 (BAR/IMD domain containing adaptor protein 2)
- BAX (BCL2 associated X, apoptosis regulator)
- BCHE (butyrylcholinesterase)
- CD2 (CD2 molecule)
- CD28 (CD28 molecule)
- CD2BP2 (CD2 cytoplasmic tail binding protein 2)
- CD34 (CD34 molecule)
- CDH2 (cadherin 2)
- COLQ (collagen like tail subunit of asymmetric acetylcholinesterase)
- CRKL (CRK like proto-oncogene, adaptor protein)
- CTTN (cortactin)
- CXCR4 (C-X-C motif chemokine receptor 4)
- CYLD (CYLD lysine 63 deubiquitinase)
- EGF (epidermal growth factor)
- F12 (coagulation factor XII)
- FASLG (Fas ligand)
- FBXO7 (F-box protein 7)
- FGD1 (FYVE, RhoGEF and PH domain containing 1)
- FNDC3A (fibronectin type III domain containing 3A)
- FYN (FYN proto-oncogene, Src family tyrosine kinase)
- GAB3 (GRB2 associated binding protein 3)
- GP6 (glycoprotein VI platelet)
- GPX1 (glutathione peroxidase 1)
- GRB2 (growth factor receptor bound protein 2)
- GRIN2A (glutamate ionotropic receptor NMDA type subunit 2A)
- HHEX (hematopoietically expressed homeobox)
- HLA-DQA1 (major histocompatibility complex, class II, DQ alpha 1)
- HLA-DQB1 (major histocompatibility complex, class II, DQ beta 1)
- HTT (huntingtin)
- IFNGR2 (interferon gamma receptor 2)
- IKBKG (inhibitor of nuclear factor kappa B kinase regulatory subunit gamma)
- IL3RA (interleukin 3 receptor subunit alpha)
- IRS1 (insulin receptor substrate 1)
- ITCH (itchy E3 ubiquitin protein ligase)
- ITK (IL2 inducible T cell kinase)
- ITSN1 (intersectin 1)
- ITSN2 (intersectin 2)
- KPRP (keratinocyte proline rich protein)
- LAT (linker for activation of T cells)
- LCK (LCK proto-oncogene, Src family tyrosine kinase)
- LCP2 (lymphocyte cytosolic protein 2)
- LYN (LYN proto-oncogene, Src family tyrosine kinase)
- MAPK8 (mitogen-activated protein kinase 8)
- MAPT (microtubule associated protein tau)
- MBNL1 (muscleblind like splicing regulator 1)
- MMP9 (matrix metallopeptidase 9)
- MORC2 (MORC family CW-type zinc finger 2)
- NAA80 (N-alpha-acetyltransferase 80, NatH catalytic subunit)
- NCK2 (NCK adaptor protein 2)
- NEB (nebulin)
- NEBL (nebulette)
- NEU4 (neuraminidase 4)
- NME1 (NME/NM23 nucleoside diphosphate kinase 1)
- OSTF1 (osteoclast stimulating factor 1)
- PDCD6IP (programmed cell death 6 interacting protein)
- PFN1 (profilin 1)
- PFN4 (profilin family member 4)
- PPIB (peptidylprolyl isomerase B)
- PRR15 (proline rich 15)
- PRRT2 (proline rich transmembrane protein 2)
- PTH1R (parathyroid hormone 1 receptor)
- PTK2 (protein tyrosine kinase 2)
- PTK2B (protein tyrosine kinase 2 beta)
- PTPN22 (protein tyrosine phosphatase non-receptor type 22)
- RAPH1 (Ras association (RalGDS/AF-6) and pleckstrin homology domains 1)
- REPS2 (RALBP1 associated Eps domain containing 2)
- SCNN1B (sodium channel epithelial 1 subunit beta)
- SH3GL1 (SH3 domain containing GRB2 like 1, endophilin A2)
- SNX9 (sorting nexin 9)
- SORBS1 (sorbin and SH3 domain containing 1)
- SOS1 (SOS Ras/Rac guanine nucleotide exchange factor 1)
- SPRR2A (small proline rich protein 2A)
- SRC (SRC proto-oncogene, non-receptor tyrosine kinase)
- SYVN1 (synoviolin 1)
- TLR4 (toll like receptor 4)
- TP53 (tumor protein p53)
- TP63 (tumor protein p63)
- TRAF6 (TNF receptor associated factor 6)
- UBASH3A (ubiquitin associated and SH3 domain containing A)
- UNC45A (unc-45 myosin chaperone A)
- VCL (vinculin)
- WASL (WASP like actin nucleation promoting factor)
- XIRP1 (xin actin binding repeat containing 1)
- YAP1 (Yes1 associated transcriptional regulator)
- ZNF366 (zinc finger protein 366)

Gene set: prolinerich
